Organism: Homo sapiens
Source: Harmonizome dataset ENCODE Transcription Factor Targets (part 3 of 3)
Set type: transcription factor
Association: target gene-transcription factor associations by binding of transcription factor near transcription start site of gene
Measurement: transcription factor DNA-binding by ChIP-seq

Genes, continued:
MUTYH, DOK6, FAAP100, RAB4B, CENPBD1P, EIF3E, LINC02908, PSD3, XPO6, LOC440600, NSD3, MACF1, CCDC85C, FANCL, RTN4, NDUFA6, NAA50, BUB3, PRDM15, WWP2, UBR5, CNIH4, MFSD11, MOSPD2, VDAC2,
CCNH, ANAPC7, ARPC3, MB, B3GALT5, RANGRF, THNSL2, TTC29, WDR45, EEA1, ZNF791, GPHN, SELENOH, NR2C2AP, PSMA6, CIRBP, ATP5PD, ZC2HC1B, BLOC1S4, ANAPC13, PCDH7, THAP2, OXA1L, GPALPP1, CHRDL1,
AGBL5, PCBP1-AS1, LOC148709, IGFBP3, CAPS, RC3H2, ALG2, UBE2R2, MARK3, PTTG1IP, RNF19A, DIS3L, HSPA6, PAXBP1, NUMBL, ARMCX5-GPRASP2, RCBTB1, TMEM231, HSPA4, DUSP10, CAMTA2, CCT6A, ATG5, SS18L1, ZMYND11,
LOC81691, CDCA7L, PRSS30P, LNP1, FAM171B, ATG13, SLC36A1, MXD1, SPC24, GSTZ1, ERBIN, ORAI1, CCDC85A, ZNF598, POU6F2, MSANTD3-TMEFF1, SOWAHC, SMOC1, USP15, ZNF619, LOC100133286, GPX1, TANGO2, SCN5A, B3GALT4,
FN1, KCND1, MIDN, EP400P1, KRABD4, ORC4, KLHL42, MIR1304, LBX1, MESTIT1, IDNK, GTF3C4, BEX3, SLC31A1, E2F7, RBL2, UCHL5, MGST2, SPNS1, DRD2, MIR4763, ZBTB21, GAPDH, KRIT1, GLB1L,
TATDN1, MIR19A, LEPR, TM7SF2, TAF1C, KCTD15, MIR4258, KIN, HMGB1, SF3A3, ST8SIA2, TAF12, STAT6, LOC100506469, ANAPC15, STX4, PRMT3, ARHGEF26-AS1, TADA3, BABAM2, ZMYM2, PACS2, PPP1R15B, TUBA1C, CST9,
FLNC, HHEX, MFSD2B, TMEM50B, PDLIM5, ELOC, C3orf80, CENPB, ZNF876P, VAMP4, SNORD119, SNORD95, DOCK1, UROD, SH3GL1, MAP3K1, TSPYL1, MIR130A, TEX30, RARS2, MIR4472-1, HPF1, CXCR6, LINC00526, SUPT5H,
SLC35A2, POLR3E, DNAJC3, GPX2, TTC23L, XRN2, MED28, PIGN, RNASEH1, DMC1, BNC2, LOC100132215, RSBN1L, METAP1, CEBPB, TRIML2, TRAM2, PEDS1-UBE2V1, GRAMD4, SNAPC5, PLAGL2, NCLN, RHPN1-AS1, TXNDC17, ST6GALNAC1,
PRMT1, SNORD97, URAD, ITGB1, ZNF638, MRPL30, WEE1, PEF1, IRX5, ZNF585A, FGF20, PLA2G7, DDX39B, SNRNP27, SH3BP5L, KLHL22, OPHN1, ZNF324B, SERTAD1, MIR3658, PPP4R3A, CCDC171, EPB41, USP34, AZI2,
JUNB, ARHGEF2, SNORD35A, AAR2, FGFR1, NDUFAF4, C22orf39, TNKS, SLFNL1, ZKSCAN8, ZNF425, ACLY, PMS2P3, EHD2, IRAK4, ELP1, RPL23A, PTDSS2, ADAM15, BTBD10, PAIP2, MSH3, TMEM183A, MIR3667HG, CCP110,
MICOS10-NBL1, FAM120C, CCDC39, ARHGAP10, TCP11L1, ZNF692, RAB5IF, NELFCD, ZNF76, LOC642236, MAFG, MIR4651, CYTH2, TPRKB, LRRC8B, PDCD5, FBXO9, CATSPERD, MIR142, IL17RA, SLC25A46, LRFN2, SNORD29, TMEM222, EFCAB13,
OSTC, FBXO33, ZNF20, SNED1, STIMATE, CCNL1, PPWD1, MMUT, CIC, KLHL18, CTU2, CTF1, HIGD1B, CEBPG, SNORA74A, MAST1, AMT, RUVBL1, IFT80, COA7, UBXN10, TMEM140, RALBP1, TSTD1, RAB35,
CRYBG1, SENP5, CHMP4A, ALKBH7, MIR4754, MIR378D1, TENT5A, LAMTOR4, ZNF181, RBM4, RPL3, GABRG3, TRMT61B, L1TD1, KIF5B, ANKRD30BL, HSD3B7, NOP53, TIGD5, SART3, SLC39A8, H4C2, VAPB, DCPS, MMACHC,
SLC9A7, WIPF3, LOC148413, METTL27, UFD1, NDUFB4, WNT5A, CCDC66, JUND, TRANK1, GET3, ITGB1BP2, KIF2A, ARTN, CRELD2, SMAD2, AP1M2, LINC00311, AMBP, SARS2, G3BP2, HNRNPM, MIR595, CBFA2T3, CETN1,
PKN2, UHRF2, EFR3A, GPRIN1, AMZ2, DUSP3, MCU, PAQR4, MRTFA, FNBP1L, SOCS5, C6orf62, PARP8, ITIH1, GNAI3, CA11, DCP1B, OBI1, USE1, LZTFL1, FBXO31, MBD1, SNORA13, ZNF77, TERF2,
RELT, TOR1AIP1, HES4, OSER1, CCDC7, NR2F6, INVS, CDH1, SLC10A1, RPS25, GRB14, NTN5, ELAPOR1, FZD1, TCAF1, NAA25, OAZ3, PGLS, OMP, SLC30A7, PMPCA, TM4SF19, CLN5, DNAJB11, ZPR1,
WSB1, COTL1, NEK8, FAM24A, VWDE, SNORA70D, RBP5, NAT14, ENOX1, PRPF39, HEATR3, BCL2L1, POLE4, GORASP2, USP4, PSMB2, BECN1, OGG1, NAA16, ENY2, HTRA2, LSM5, INPP5F, DDIT3, EMX2OS,
EYA3, PARL, AGAP3, PRPF31, SNORD61, NAIF1, HSPA13, CCNB1IP1, TATDN3, PPP2R5E, TOM1L1, LOC286059, GGCX, SNORD32A, ZC3H7A, EIF2B3, QTGAL, ZNF317, POLR1E, PDF, PNRC1, MSH2, CCAR1, PPP2R3C, MRTO4,
TMEM161B, SLC38A12, QSER1, JMY, ACSBG1, RANBP9, STX18, WASF2, KEL, LTF, ARL9, REL, ZFP91, CRYAA, LAMTOR2, MTG2, PSMC3, ZNF587, RIBC2, AP1B1P1, ARIH2, MIR3175, SNORD1A, PRKX, ADAR,
CBX4, PARP2, MTERF2, KICS2, GHDC, GAPVD1, POLE3, NRG2, NUDT18, SMARCAD1, MAN2A1, ZNF300, ZNF668, FAM47E, NAA30, TPRN, VAC14, AHNAK2, FAM89B, SEC31A, EIF5B, PEX12, PDK1, SLC36A4, PRMT2,
B9D2, CD8A, SLCO5A1, MOB2, H2AC6, PALD1, CFDP1, RABGEF1, RPS6KB1, CEP57L1, H3C4, DECR1, GORASP1, CEBPA, POLR1D, RPAIN, APLN, IRAG1, FLYWCH2, VPS18, POP5, PLXNA3, GPER1, SLC38A6, CHPF,
PRICKLE3, DCLRE1A, MIR4649, FAM156A, ZNF2, TRAPPC8, CDC42SE1, TTC8, CIDEA, GPD1, NDUFS2, FANCM, C9orf163, PALM3, ZNF133, MIEN1, MADD, ERVMER34-1, UTP18, CNPY4, FKBP7, DNAJC27, SCAF11, CREB3L1, GADD45B,
SNAP47, NEU3, PRR7, KCNQ1OT1, TAFAZZIN, ZNF18, LRRC40, KCNK7, TSACC, ISOC2, D2HGDH, FRG1, SPOCK2, NIPSNAP3B, POLD3, CCDC180, ATP5F1A, BCL6, ACAD11, ZBTB35, SPART-AS1, LOC727710, DGCR2, TACO1, SEL1L,
ADIG, OXCT1, INO80, NUP188, PDIK1L, NHSL2, L2HGDH, NOL10, ACTR5, MICOS10, ZNF546, TP53, SNORD45B, AP4E1, ATP5MF-PTCD1, RNF123, KIAA1191, POU6F1, PCNA-AS1, MIR600, RHO, SELENOO, CNBP, DND1, BROX,
ARMH1, SLC25A30, ZNF410, MFSD8, MIR7-3HG, CAMK2D, ALKBH1, ZNF335, DLG2, PYY2, TCF12, SDHAF3, SLC75A1, CTBP2, LEO1, PDIA4, SLC39A10, SNORD72, CKS2, UNC13B, COA4, WDFY3, RNF208, ATP6V1D, GGN,
DNAJB1, CRY1, UNC5B, PSMD14, TMEM185A, DSCC1, RNF125, LOXL1, CEP170B, XPNPEP3, AURKAIP1, UBXN4, TRPC5, SLC35G2, PTPA, GEMIN8P4, HSPA4L, PLPPR2, ARCN1, RANBP2, PIP4K2B, SVIL, TDRD3, C9orf43, ZNF227,
CLYBL, CAMLG, WDR90, CAMKMT, EPHX4, H2BC13, SNORD104, PLEKHA8, U2AF1, KCNJ11, ZNF233, ZNF487, SETD1B, MIOS, SGCB, RASA3, TMEM120B, TTC21A, TMEM63C, TCAP, ZGRF1, NIPSNAP1, LMNB1, RPAP1, RHEB,
MIR4750, SHISA4, BAGE5, ZNF501, DNAJC24, TRIP4, COA1, OST4, C1GALT1C1, ALG1, ZNF497, DNMT1, COPS9, LIPA, CCDC9, WDPCP, MIR193B, ZNF26, SEMA6B, DNAJA1, NCKIPSD, SLC25A42, SETD3, SNHG10, SEC24A,
CCT4, SNORD18A, RORB, ICE1, RPS14, TOMM40L, ACP6, MCUR1, JAK2, MIR3187, ZFPL1, RASA2, MAP1B, MST1R, MYF6, MKI67, DDX24, PHKG1, PTPN9, EP300, EIF3H, ZNF821, PCIF1, ADAM22, NUP98,
GPD1L, NCBP2, DSE, RNF150, AP3M1, WDFY2, TXNDC9, ZNF436-AS1, KIF5A, MRPL39, C12orf57, PTPN13, PTPRU, ETV1, ADCY10, RIPK1, UAP1L1, GTF3C1, DRC4, SHARPIN, RABAC1, IFNAR1, WDR35, PIN1, PLXNA4,
C2CD3, PHF8, LOC100192426, ADAT1, ARID4B, RAB3A, CEP120, PAIP1, VPS37A, YWHAQ, LXN, CD52, NQO1, DOCK11, MIR124-3, CFAP410, SGSM3, RNF157, CLTA, WTAP, SNORA31, SNRPD3, RAD23A, TMTC3, KCNAB2,
BLOC1S6, CNP, SUPT6H, DNM3, KLF4, HOXB2, KCNQ5, EIF2B1, TTC1, PHF14, WDR87, ASTE1, VILL, TSPAN31, IRAK1BP1, DNAJC10, SPATC1L, FAM168A, AQP5, CNOT2, INSYN1, GFPT1, LOC286367, NDUFB10, TMEM26,
HSDL2, ACHE, SNX2, RBM34, SNORD73A, PHOSPHO2, LOC389332, TMBIM4, TMEM164, NIBAN1, FXYD3, LOC100289511, EEF1E1-BLOC1S5, MT2A, CCDC61, PRRC1, EMC7, CIB1, ZSCAN21, SMARCC1, H2AC14, PLCXD1, STX5, NMU, RAVER1,
JTB, BPTF, SNORD98, MIR602, MICU2, CBX8, DRC5, GALK2, FARP1, TMEM230, EXOC3, IL17RD, RGS2, GLUD1, AP3S2, STK26, ADGRF3, TCP1, DPY19L3, TLCD2, UBR1, TP53RK, HOXD9, MIR423, IDI1,
MLLT10, EIF3B, H2AZ1, KIF24, KIAA0513, TMEM128, ZDHHC9, SPG11, ARRB2, MTMR2, BNIP1, LOC284837, ODAD2, LOC100505666, SFT2D3, GSPT1, TEN1-CDK3, SAFB, RPPH1, SKA3, TMEM11, HMBS, ESAM, SCAND3, TTI1,
FAM161A, PCBD2, PDE4B, ZBTB7B, GUCA1B, LIN7C, GFOD3P, SNORD36A, NAA38, SLC9D1, OR52A5, SH2D4B, UBN2, MIR203B, ZNF213, RBMXL1, TCTA, PTS, SREK1IP1, NUP62, KCNN2, GTPBP10, FTSJ1, TBCC, GRHPR,
MIR4716, LDLR, SHF, GPN3, MPHOSPH10, STAM2, ZSWIM6, NGFR, TM9SF2, PROKR2, CDK4, CHTOP, CTDSP2, RECQL, EFNA1, ZNF215, KIF23, DRD4, RBM42, NCSTN, ZNF592, UBE2D2, SLC25A12, TSEN34, PARVG,
MYO1D, ZCCHC8, EPHA6, WBP2, MEX3D, ARL4A, CYB561D1, PAN3, OCLN, TMEM160, CDKL2, BAGE2, PANK3, NLN, LRSAM1, GLT8D1, TENT5B, COPS2, SNORA4, RBX1, METTL23, HEXIM2, MIR1292, ADK, SCN1B,
TOMM20, KLHL14, NOL11, FBXO30, FEM1B, FRMD3, MIR3064, HDDC3, CDH7, MANBA, RASA1, MRPL53, ATF7, CAAP1, EXO1, ARL2, ZKSCAN2, VEGFB, FAM114A2, LINC01816, MIR638, CHSY1, TRIM72, FAM78B, RNASEH2A,
ECHDC1, ZEB2-AS1, NOPCHAP1, MDP1, WDR13, PYGL, ERO1A, ASIC2, C16orf46, CHRNA2, TUBGCP2, SYMPK, MIMS1, ZNF815P, LOC100287036, ERLIN2, RBM48, GAK, RAF1, RNF111, HEXA, ABRAXAS1, CLTCL1, B3GALNT1, TRPC4AP,
ST8SIA4, LOC344967, CRYBB3, TMEM147, MIR1238, LMAN1, PPIE, FYRD1, THAP10, STK17A, ANO6, FAU, LHX4, ALDOC, CLN3, VPS33B, ARID4A, CCDC43, NFYA, GPATCH4, THAP6, WDR83OS, VOPP1, PRKCD, TAMM41,
SLC25A13, FOXA1, MYO7A, COQ8B, PRIMPOL, ASXL1, SUPT3H, TSPYL4, NAGK, RAB23, DCAKD, DNAJC27-AS1, ZNF644, NSMCE3, DERL2, TMEM143, PHLDA2, SPR, NRM, NCAPD3, SAT1, PTGER4, CPT1C, KCTD21, CEP76,
RPL9, ARL6IP1, GATA1, C8orf74, ZMIZ1, PLEKHA8P1, BANP, MTFR1L, SRM, HCFC1, SLC25A6, TARS2, SYCP2, BCAM, RPS23, SERPINA10, TMEM168, INPP5K, ESR2, CAPN7, ZBTB14, LY75, ATXN7L3B, HDAC6, CNN1,
CCDC8, RSKR, KDM4B, MTX1, SPAG9, SLC39A6, POLA2, MARS2, DUSP28, H1-2, IFI6, COQ8A, CATSPER2P1, DNAAF2, NUP43, RPL17-C18orf32, YEATS4, PMPCB, RPS5, LMO4, MTBP, SPTB, ZSWIM4, HMX2, ALDOA,
DALRD3, CLOCK, SNORA33, ORC2, FAM135A, TSSK4, KDM7A, LIN28B, RNF24, MIR3656, TNPO2, MIR203A, ELAC1, MIR1-1HG, U2AF2, ZNF786, ZNF436, ABCB10, MIR4729, POFUT2, C2orf15, HGC6.3, RPUSD2, BMPR1A, DCK,
FAM76B, ZNF91, VAMP2, CASP9, S100A14, UCP2, ULK1, DGCR5, TMEFF1, PCDHAC1, KMT2E, ABCB6, QTMAN, H2AC20, ACTL6A, MARCHF3, MYORG, PIK3CA, TRAF6, COMMD1, ATXN7L1, DBNDD2, THAP11, INTS8, NUP42,
TRIM54, C9orf50, RHOF, EPHB6, METTL18, TUBG1, SNORD12, WDR74, EMC10, RPL38, LOC284933, TOR3A, CYB5R2, MIR4800, BRAF, TRMT10A, LRRC46, OPRM1, CST6, ATP5MG, ULK3, CHAD, SRSF2, LRG1, KLHL20,
TRIM62, ZNF566, CDADC1, ANKRD33, TXLNA, MIR937, MIR1257, GTF3C2, LINC01549, FAM161B, SLC66A1, CHD9, VEZT, ZNF688, PLA2G4D, TPK1, SNORD102, TMEM219, SPMIP6, ANO2, AASDHPPT, TTC41P, KCNA5, COX10, COX8A,
TNRC18, SLC6A20, LMTK3, ETAA1, BANF1, C18ORF21, PPHLN1, PLEKHA3, NOB1, NR1D1, TIMM22, FSTL5, TINAGL1, CDC26, RCAN1, ADPGK, HBA1, MIR210, UBE2F, RICTOR, ITPA, NCR2, EFCAB14, MIR4521, CDK11B,
CAPN1, DCAF13, RPL35A, TMEM74B, ZMYND19, TRAPPC13, RRAGA, ZNF483, DESI1, CT55, SNORD5, RALA, AP3B2, CHRNA3, MCM8, TMBIM6, CHD2, FBXO40, TM2D1, SEC14L2, PUM3, GALNT12, TCF20, FBXO5, LNPEP,
MIR3651, NR2C2, AKAP8L, EXTL2, ZNF143, VCAN, WWOX, MIR593, TRAPPC12, DKK4, NCOR2, KLHL3, IWS1, TRDMT1, LMNA, MIR3178, MPC1, SNORA63, CACNB3, ANKRD13C, CYBA, POLD4, SMG8, SNORA64, SCAND2P,
PLEKHO2, LAMTOR5, RB1, NUTF2, CMYA5, TRUB1, EXD1, SRD5A3, SNRNP70, MSMO1, ANKRD24, NOP10, PGRMC1, CTSW, MAPK8IP3, LOC100505658, SYS1-DBNDD2, HPD, CDX2, ATP6V1G1, ADSL, TRIL, SS18L2, CDC50A, MYBBP1A,
SAMM50, TRIM66, RBM12, LOC100506548, SERF2, RAB40AL, RUSC1, BCL7B, DHRS12, LTV1, PLP2, NHSL3, LGALS8-AS1, COPS4, RABIF, C11ORF48, SHISA5, HNRNPL, ANKRD13A, PRSS8, HCFC1R1, SRSF8, TCEAL9, RFK, ZNF460,
C10orf88, ZNF613, NAPEPLD, PARD6B, BMS1P4, JMJD7-PLA2G4B, ATP5IF1, COX15, ZNF875, ZNF226, TRIM56, ARHGAP42, TMEM167B, NKIRAS1, ABITRAM, GNB5, CTNNA1, POLI, MIR622, KCTD2, SLC2A4RG, FASTK, SNORD96A, FOSB, FLJ13224,
KBTBD6, GCKR, POLR1C, EIF5A, WDR76, OXSR1, H4C3, NFS1, GRSF1, NDC1, CXCL5, NAPG, DYNC1I2, MYL6B, LOC100507217, MAP3K5, MRPL20, CAPRIN1, USP48, BCAS3, SNORA32, COPS7A, PTMA, RNASE4, STAR,
AP4B1, BRINP1, CDC23, ZNF565, PUS7, EEF1E1, CENPI, SEC11A, LOC100272217, CLPX, MSLNL, BORA, CRPPA, NAE1, TM9SF1, UCKL1-AS1, MCUB, PFDN4, SLC25A40, SNHG6, DLEU2, H2AC12, CDR2, ROMO1, METTL9,
MAPRE1, CRMP1, BRMS1, PLOD3, DENND4A, FBXL17, CAVIN4, ALG11, ORMDL1, SNORA61, ZUP1, BOLA3, RITA1, SNORD35B, HSPE1-MOB4, IKBIP, CNOT12, SLC38A2, OGDHL, SNORD46, PMM2, SNORD116-13, TREX1, APLP1, DTX4,
ZNF431, FLVCR1-DT, MRPL48, VPS13C, EDEM3, LRWD1, USP20, GCC1, EXOSC8, TEN1, RTN4R, KCTD5, GNG13, POP7, DSG2, ZNF839, TIMM13, SNORD15A, PRDX6, TMEM18, CEP104, IL9R, RNASE10, BLOC1S5-TXNDC5, XRRA1,
MRPL57, TRMT1L, FAM117A, CYP1A1, SNORD59B, ATP6V0A4, GRB10, SEC23A, TMX2, OSBPL1A, DES, LMAN2, KLF9, GSS, MATR3, FSCN2, ALDH6A1, APOO, ZNF81, POMT2, LOC100506472, SNORD100, NAGPA, PHF7, MACROD1,
ACSF3, CHEK1, PCDHB1, NAT10, SPINDOC, MIB1, SNHG15, AKAP10, TIMELESS, MED27, NUDT15, ZNF571, SEC24C, MIR3610, HNRNPH2, FAM50A, RTEL1, CCL27, LOC100288846, ECEL1P2, FERMT3, MIR153-1, MIR497HG, EMC3, AP3D1,
ABHD8, ARMCX3, UFSP2, CCDC47, CHUK, HAUS6, CNIH1, SNORD65, SHISAL2B, SPEF2, DBNDD1, KNSTRN, POGK, ST14, IL13RA1, CD58, TMEM223, MIR191, CASP8, STARD9, ZNF248, CREBBP, NDUFAF7, MAEA, NOCT,
EMSY, MAPKAPK5-AS1, SNHG20, CCDC191, LOC100129924, PPP2R5C, ALDH16A1, VPS72, EEF1D, MRPL9, LGALSL, VCF1, GDPD5, BSDC1, TRIM2, OSR2, MAPKBP1, LACTB, PMM1, KCTD7, MT1X, NT5C2, MIR665, MVD, ZDHHC17,
AASDH, API5, HDLBP, TADA2B, TTC5, NEXMIF, HELT, ARIH2OS, ATG2A, SEPSECS, STXBP3, TDRD7, ZNF550, BBX, NDUFB7, PYM1, VTRNA1-3, CADM1, SOX9, FOXP2, IFI30, CUL1, PCGF3, ANKIB1, CNNM2,
THOC6, RETSAT, AKR1A1, GMEB1, CAB39L, IVNS1ABP, RSPH3, ARL5A, SOWAHD, IDE, PLCG1, RBL1, LYRM4, TIMM10, WIZ, GIT2, TJP2, ARIH1, MCCD1, SRSF11, TMEM69, GUF1, CD274, ZNF140, RP2,
RBBP8, STAMBP, TMEM163, KBTBD2, CHRM4, TBC1D15, EML6, DBF4, AGBL3, SLC35F5, PLEKHF1, FLJ12825, PACSIN3, SNRNP40, TMEM41A, ENDOU, MRPS5, NUBP1, PRPF4, MTRNR2L1, SERP1, SRL, HOMEZ, PPP5C, AFF4,
FBXO34, MGARP, COX7C, SMIM12, HELZ, RAB2A, CPLX2, ISCA2, CCDC62, ARL14EP, NPM3, EVC, BIRC2, ESRP1, NANP, THADA, CNN3, MIR4710, ERICH6B, SAP18, CAVIN3, CLTC, EFTUD2, INO80B, TRIM8,
RNF135, TIMM29, B3GNT1, UNC119, TOMM7, IL3, MIR320A, MIS12, BICD1, ZNF649, FLJ44635, DUOX2, DHX35, SDCCAG8, CDON, TNNC1, PAFAH2, DNM1, PINX1, SEH1L, LINC00324, KIFBP, MAX, CCNG1, BFAR,
YY1AP1, DAP, RALY, DUOXA2, HAGHL, AP2B1, CTPS1, RIPOR1, MCOLN1, EPM2A, USP37, PHAX, CAMKK1, GALR3, CTNNBIP1, NDUFA11, LYSET, LOC401463, SNORD51, KRT75, PDK2, SIGLEC10, MAML2, CNDP2, MIR614,
GCSH, LEPROT, LIMK1, HSPA14, PRPF38A, STAG3L4, ZBTB6, FTCD, KDM6B, BZW1, ANP32E, SRGN, SLC25A17, NAP1L3, TBX18, UQCC6, TACSTD2, NAXE, ZNF184, LIG3, NENF, LOC389247, PPP6R3, GOLM2, LHFPL7,
ZNF23, MIR3655, DDOST, GLE1, MIR26B, MKS1, STRN3, OCIAD1, RIGI, RPL26, BATF3, CTSL, SNORA48, SNAP25, SGPP1, TRAF4, UGT3A2, HSPB9, BAZ1B, ATM, SP4, TINF2, ATAD5, CLIC6, HMGXB3,
SELENOW, HEXD, PDX1, RANGAP1, LCK, LOC100506804, CXCL14, SNORD10, PTBP2, LTA4H, GABPB1, DDX11, LRCH1, STN1, PALS1, WNT10B, TRIB1, IL4I1, SNRPG, SLC22A23, TBC1D14, PIGL, TMEM190, SRP19, UAP1,
APOBEC2, TPBG, RAD21, ZNF43, RAP1GAP, ENTPD5, RPAP2, ELK1, RACGAP1, ING1, TSR1, GRAMD1A, ADGRG3, TEAD3, LOC100507346, LCTL, SLC4A4, EAPP, NAXD, LEMD3, RSF1, PSMC6, JMJD4, CSF3R, TOE1,
CEP68, FBXO21, RND3, MIR3678, SAE1, ZFP91-CNTF, EXOC8, EXOSC3, ZNF574, ZNF678, GTF2H5, DCTN3, CTH, MIB2, BACC1, COPS5, PRR25, PSMD8, ARMC10, CHEK2P2, CHCHD6, DPY19L4, BLOC1S5, DPH5, C16orf89,
RAP1GDS1, GATD3, IRS2, DCP1A, CBX3P2, LYST, RPP14, ZNF544, PSMC5, ID1, SIRAL1, NCOR1, DNAH14, PFKFB2, MIR3127, SYNCRIP, HSPE1, CLCN4, LTBR, RNF10, NDUFC2-KCTD14, PHRF1, PRKRA, CCNP, SGSH,
SNORD38B, H2AC13, LOC644656, LINC00102, TULP3, GTPBP4, TSSK6, LIN28A, ULBP2, PET117, CNNM4, ACSS3, TMUB1, UBR4, SETD1A, MIR1322, SLC60A2, PPIC, ADAMTS14, G3BP1, AK5, WDHD1, SPIN2B, ARPC5, S100A4,
CLPTM1, LOC100507577, REXO2, ZNF862, ZNF595, SPATA2L, ADAMTS10, TMSB15B, MARCKS, DBT, RBM12B-AS1, PDE5A, MKKS, MFAP4, PSME3, GATA6, LOC284009, AQP10, C17orf75, RASGRP2, ATF1, RILPL2, VPS35L, ALDH9A1, MAN2C1,
ABRACL, RAC2, SCAI, LIMD2, ECI1, MTPN, GSTO2, SF3A1, FJX1, STPG2, INCENP, GUCD1, RXYLT1, CD69, PSME3IP1, SESN1, GFER, ASL, ACOT7, FGD3, PRR29, SNORA18, BBS12, TMEM175, CNOT8,
RNF145, CNOT9, IMP3, LOC146513, TFDP1, INO80B-WBP1, H2BC8, MPZL2, BDNF, HGS, SYDE1, MORC2, APTX, ZNF782, BGLAP, AAK1, ZNF846, TTLL13, GSK3B, SYT1, MAGOHB, CAP1, ASXL2, SPEN-AS1, USP3,
AZIN1, LLGL2, DCTN5, SERPINB8, IPO7, PPIF, VAPA, SUPT16H, ORM2, TMED7-TICAM2, ZNF521, RNF213, DNAJC8, RPS15AP10, ZNF567, ARHGAP5, DBI, SAV1, CLEC16A, LOC100506071, IARS2, MEIG1, MON1B, MRPL17, FOXJ2,
RALYL, ZNF205, LINC00304, SNORD45C, UVRAG, IKBKB, AMDHD2, KAT2B, ATAD2, COL2A1, CSPP1, ATN1, HAT1, YPEL2, NFATC3, SNORA65, ZFAND6, POLR3C, SERINC5, PHF19, CPSF1, SUSD1, ESYT1, ARHGAP44, LAPTM5,
MIX23, CMSS1, CSRNP2, RPP30, LOC100130691, TIMM17B, ATR, MCCC1, NUF2, SAMD10, NACC1, PPP1R42, TSHR, TSNAX, CHCHD3, ATP5MC1, RANBP6, VCL, ENKUR, SGSM2, DHX57, HOPX, C18orf54, CDC25A, ZNF212,
FOXG1, TIPRL, CKS1B, ALPK3, USB1, ACRV1, PCMT1, LOC100507053, SNORD116-23, ZNF814, C22orf23, ANO9, SLC1A3, ATMIN, DUSP5, FGFR1OP2, CSPG4, SPATS2, ARHGDIA, KRTAP5-10, ATIC, ZCRB1, KLC3, GPR173, ESRP2,
LRRC42, CRYZL1, PPM1H, YJU2B, KRR1, MYC, STIM2, LHX5, USP13, DR1, USP9Y, ZCCHC17, NFE2, TBKBP1, MIR1915HG, CFAP210, CYP27B1, S100P, TRIP12, CRBN, DHX30, HIPK3, APOL2, MIR4727, TRMT10B,
PEMT, CIRBP-AS1, RHBDD1, RECQL4, FRMD6-AS1, GBE1, STMP1, PTBP1, ZNF324, TMCO1, RNU12, NUP210, ERCC4, GNL3L, VPS29, MLLT11, PJA2, BSCL2, GABPA, C18orf32, PTGES, ABO, HARS2, TMEM41B, STAT2,
TMEM135, LYSMD1, IDH3B, CARNMT1, EXOSC5, UBXN2A, LRR1, PSMC1, DCAF6, DIS3, CDK10, BORCS8-MEF2B, WWC2-AS2, SLC26A11, MIR1913, TM9SF3, LYL1, C11orf96, MGC16275, RNASE1, CTBP1, SSH1, CPED1, MMP15, ZFP64,
LINC00515, SMARCD1, NTAN1, PIPOX, UTP15, CHST8, LIPT2, HTATIP2, TNPO1, SCG3, LACC1, NR1H3, CPLANE1, FKBP5, SP5, NAP1L4, KARS1, SLC12A8, ETFA, MIR663A, MYEOV, MYO9B, SLC22A4, USP11, IQCK,
SUPT7L, MALT1, HINFP, SGO1, H4C5, SNORD4B, GTF2A2, NXN, YY1, ACAD10, PRMT9, PANK2, PRH1-PRR4, MGAT5B, ZNF433, DCAF5, TSC2, CYP26A1, PPP1R3E, DDX31, SLC25A21, PRKCI, OIP5, ZBTB45, SMU1,
RIC8A, SLC39A4, RAB3GAP2, ETV6, METTL15, TSPYL2, ACADSB, TIGD7, H2AZ2, RUSC1-AS1, ZFAND3, JMJD8, CLN6, FMO4, RBAK, PPM1E, FAM168B, HCFC2, NIPA1, COA5, DNAJC9, AHSA1, NSMCE1, AHCYL1, TMEM263,
FNIP1, MRPS35, MIR425, HGSNAT, RNF4, C3orf52, MIR181A2HG, PIGT, BTBD1, MIR302A, NFYB, CPNE1, PROB1, APP, RUNDC1, GP1BB, SUMF2, C2CD2, PTPRJ, LINC00467, LOC728752, USP24, ZC3H10, GINS1, NBN,
SNORA71C, OSR1, LYPLA2, SNORD105B, IDH3A, CHTF8, DCAF12, INTU, MED4, B3GNT8, SNORD81, MIR1539, ZNF778, MYO15A, SUDS3, VCPIP1, PXK, NDNF, RPS27A, PACSIN2, MIR762, IPO13, MEX3B, MBTPS1, PDCD6,
CLSPN, NPLOC4, ELAVL3, CDH24, TWF1, SPG21, LOC100507194, ACTRT3, MIR199B, SNORD103C, RPS28, ATG2B, MLLT10P1, ACTR10, E2F2, KLHL28, HACD3, EDC3, CTDSPL2, LSM14A, ZNF697, ETFB, BDNF-AS, DYNLT4, DNTTIP2,
ZNF260, ZBED5, PITHD1, LOC100131496, HADHA, COL1A1, MIS18BP1, PCDHAC2, DLG4, IMPDH1, ID2, SPTAN1, ZNF197, MIR3692, NRGN, MFF, RIC3, GPD2, SLC25A25, MIR663B, TMCO6, DHX40, EFHC1, CYP1B1, MAB21L2,
SF3B5, DCUN1D2, BCRP2, DCPH1, NRBP1, ERMARD, LRRC55, PNLDC1, CCDC134, ASF1B, KLF7, ECE1, ZNF282, PNPLA6, ADGRE5, SNORD18C, GMNN, RASIP1, PMF1, KDM4D, AP2A2, TMEM14B, DLEU1, PRR12, CMC1,
ARMC6, DOK3, MRM1, PCM1, TUBE1, MIR20A, PLPBP, FGFR3, SCAF8, E2F5, COMMD6, CELF1, RPL29, FBXO38, PSMA7, BTC, TSPAN9, HAUS2, MIR195, FAM32A, TSR2, UBE2Z, PEX26, SND1, UBE2L6,
PPTC7, LOC100130705, TYW5, ALG3, NEFL, MAGEF1, NIPAL1, SRBD1, RAB11B, ZNF318, MTCL2, PPFIBP2, CFAP418, GRIPAP1, PRRG2, PLA2G6, SMG5, HNRNPA1, LYN, SMG9, LOC153684, NUDT17, CHD1L, CDK9, FREM2,
NEK1, POLR3G, CAPN3, ZNF252P, HCG18, KHDRBS1, RNF141, ARL16, TAOK2, BRICD5, MIR23A, AIFM1, BCR, SNHG4, PPP1R12C, TNNI3, PRMT5, SCGB2B2, SCRN1, FBXO15, CYP2R1, TMEM217, LOC155060, NSD1, OR51I2,
SNORD139, WARS2, RBBP6, CASKIN1, PPP1R8, BARD1, FBXW9, DFFB, EMC4, CTC1, CCDC25, CMBL, KIF21A, RAD51D, ARF3, NRBF2, LRGUK, LOC100128361, ZDHHC12, DYRK1B, RNF223, MYO9A, DNAJC21, PALM2AKAP2, STX7,
SERPINI1, CEP95, RNF40, GPR135, RPL41, NEDD4L, RFC3, MIR4486, TMEM106A, ITCH, MNT, SLC12A2, WAC, RMDN3, CLIP1, KMT5C, PTRHD1, MAMDC2, MAP4K3, AKIRIN2, PPP6C, FGF2, KIF1B, CLIC3, SLCO3A1,
SNORA40, TM4SF19-DYNLT2B, DPH6, CEP85, IREB2, A2ML1, CDPF1, MRPS21, PRR5, TMEM123, LTC4S, CFAP95, H2BC9, LRRC47, SCP2, LRRC2, STOML1, HPS5, DCLRE1C, EIF2B5, GINM1, SLC30A1, RTCA, ARL2BP, TAOK1,
WASL, GHITM, CD72, COQ2, GLRX2, DUSP12, MYCBP, VPS54, YBX3, ALOXE3, DIPK2A, SNX29, CCDC167, SOS1, RRBP1, HS3ST2, TPCN1, SPTBN4, LRCH4, ETS2, MYLK-AS1, NXPH2, KDELR2, RALGAPB, LSS,
SNX17, SNRPA, KLF6, RSL24D1, LOC388849, SEC13, PSPN, SF3B3, TRIM13, TYW2, SLC8B1, RIOX1, TOX4, NSUN4, SELENOF, ZNF829, HSD17B10, NUP85, BAP1, JAGN1, MIR4426, UTP4, MAP4, SNORD36C, TAF7,
USP28, ITPKA, DANCR, SNORD88C, RIPK2, ADGRB2, MIR4783, SPART, RPS2, MNX1, VPS28, R3HDM1, FANK1, HMOX1, SNORD37, MIR3912, RPS27L, DXO, WBP1, KCNH2, FBXO11, B3GAT3, NFKB1, XPOT, MRPS18A,
ZNF623, DYNLRB1, KIF22, TMEM44, CA7, ZNF557, SMG7, BUD13, LOC100288842, FAM177A1, PARK7, CCNC, P2RX6, POC1B, UBAP1, DESI2, LOC728730, ZDHHC19, TRIM47, MIR548J, MIER1, SPINT2, KCTD20, SYT7, TMSB4X,
STK11IP, SNRPD1, USP1, GCN1, MACO1, GPAA1, FLJ21408, ZBTB47, RAB4B-EGLN2, SLC13A3, H2AC21, CTBP1-DT, ZNF74, ORAI3, PAQR6, HAS3, CKAP2, RRM2B, ELMOD1, KIAA1958, MIR1260B, ARPC4, TBXT, ARRB1, CEP78,
OGFR, NEUROD4, MAGEB2, KYAT3, GATM, EOLA2, TNKS2, TMEM277P, IFNGR2, SLC35C1, SLC29A2, TAF15, AGBL2, CCDC18, JOSD1, MIR153-2, BNIP2, YIPF6, ZFP36, SLC7A4, RPS11, RFT1, NCAPD2, COLGALT1, NTHL1,
SUMO3, VMAC, TUBA1B, KIAA1614, AP2A1, ACADM, ZCCHC18, DNAJB4, POLR1F, HCG25, CDNF, ZNF559-ZNF177, IFT25, WFIKKN1, LOC100129917, LARP4, PXMP4, SHQ1, ZNF512, MAPDA, PTK2B, ZNF280C, MIR497, MFN1, AOPEP,
SIM1, SH2B1, CETN3, HACD2, SNORD16, FRG2C, JUP, OPN1SW, SERPIND1, H2AC25, C11orf16, TLE3, ACOT8, FOXS1, TTC31, THBD, CPT1A, GTF2I, RIOK3, SNORD54

Gene list: SIRT6
sirtuin 6. This gene encodes a member of the sirtuin family of proteins, homologs to the yeast Sir2 protein. Members of the sirtuin family are characterized by a sirtuin core domain and grouped into four classes. The functions of human sirtuins have not yet been determined; however, yeast sirtuin proteins are known to regulate epigenetic gene silencing and suppress recombination of rDNA. Studies suggest that the human sirtuins may function as intracellular regulatory proteins with mono-ADP-ribosyltransferase activity. The protein encoded by this gene is included in class IV of the sirtuin family. Alternative splicing results in multiple transcript variants.[provided by RefSeq, Jul 2010] (NCBI Entrez Gene Database, 51548)
Link: http://www.ncbi.nlm.nih.gov/gene/51548
